Set: rhodopsin metabolic process (GO:0046154)
Species: Drosophila melanogaster
Database: FlyEnrichr library GO Biological Process 2018
Set type: genes annotated to a Gene Ontology biological process

Genes (17):
- alpha-Man-IIa (alpha-Mannosidase class II a)
- alpha-Man-IIb (alpha-Mannosidase class II b)
- Cnx99A (Calnexin 99A)
- Culd (CUB and LDLa domain)
- EMC3 (ER membrane protein complex subunit 3)
- fdl (fused lobes)
- Hexo1 (Hexosaminidase 1)
- ninaA (neither inactivation nor afterpotential A)
- ninaB (neither inactivation nor afterpotential B)
- ninaD (neither inactivation nor afterpotential D)
- ninaG (ninaG)
- PAPLA1 (Phosphatidic Acid Phospholipase A1)
- pinta (prolonged depolarization afterpotential (PDA) is not apparent)
- rdhB (retinol dehydrogenase B)
- roh (reduction of Rh1)
- santa-maria (scavenger receptor acting in neural tissue and majority of rhodopsin is absent)
- Xport-A (exit protein of rhodopsin and TRP A)
